Set: PMC6308911-mmc1.xlsx-ENCODE IR IGH NGH-Unnamed 33 INSR
Species: Homo sapiens
Database: Enrichr library Rummagene kinases
Study: PMC6308911
Set type: gene sets mined from supplementary tables of open-access papers
Resource: https://rummagene.com/

Genes (44):
XRCC1 SLCO4C1 BCL2L1 CRISPLD2 COL7A1 RBMS3 F3 GABRA5 MTUS1 KAZALD1 SDK1 FAM111A IL6 LRFN4 MAF FRAS1 MMP17 KIT PDE3A AVPR1A RGCC RAMP1 PI15 ELMO1 HOPX
DAB1 IGSF10 SFRP4 L3MBTL1 DNASE1L1 AR SFRP2 ANO4 B4GALT6 SMPDL3A GNG11 RPA2 MET TGFBR1 PLXDC2 GPRC5C NTN4 TLR3 TMEM119
